Gene list: PMC8569715-mmc2.docx-0-ABL1 ABL1
Species: Homo sapiens
Database: Enrichr library Rummagene kinases
Study: PMC8569715
Set type: gene sets mined from supplementary tables of open-access papers
Resource: https://rummagene.com/

Genes (19):
ATM, ARID2, BTK, BRCA2, BRIP1, BCOR, BRAF, BAP1, AKT1, AR, ASXL1, ATRX, AMER1, AKT2, APC, BRCA1, ALK, ARID1A, BCL6
